Gene list: MP:0004204 absent stapes
Species: Mus musculus
Database: Enrichr library MGI Mammalian Phenotype 2017
Set type: genes associated with a phenotype

Genes (10):
Pbx1, Hoxa2, Foxi3, Ece1, Tbx1, Six1, Foxc2, Hoxa1, Eya1, Dlx5
